Pityriasis rubra pilaris ORPHA:2897
Homo sapiens, Enrichr library Orphanet Augmented 2021

Set type: genes associated with a disease
Resource: http://www.orphadata.org/

Genes (101):
- AC025335
- AC093162
- ACER1 (alkaline ceramidase 1)
- ACP7 (acid phosphatase 7, tartrate resistant (putative))
- ADGRD2 (adhesion G protein-coupled receptor D2)
- ALDH3B2 (aldehyde dehydrogenase 3 family member B2)
- ANKMY1 (ankyrin repeat and MYND domain containing 1)
- ANKRD13D (ankyrin repeat domain 13D)
- AP006285
- AP1G2 (adaptor related protein complex 1 subunit gamma 2)
- AP5Z1 (adaptor related protein complex 5 subunit zeta 1)
- ARHGAP27 (Rho GTPase activating protein 27)
- ARRDC1 (arrestin domain containing 1)
- ARSG (arylsulfatase G)
- ATG16L2 (autophagy related 16 like 2)
- BNIPL (BCL2 interacting protein like)
- C2CD2L (C2CD2 like)
- C3orf62 (chromosome 3 open reading frame 62)
- C5AR2 (complement C5a receptor 2)
- CA6 (carbonic anhydrase 6)
- CAPS (calcyphosine)
- CARD14 (caspase recruitment domain family member 14)
- CASP14 (caspase 14)
- CATSPERG (catsper channel auxiliary subunit gamma)
- CCDC200 (coiled-coil domain containing 200)
- CCDC57 (coiled-coil domain containing 57)
- CDC42SE1 (CDC42 small effector 1)
- CICP27 (capicua transcriptional repressor pseudogene 27)
- CLK3 (CDC like kinase 3)
- CLN3 (CLN3 lysosomal/endosomal transmembrane protein, battenin)
- CSAD (cysteine sulfinic acid decarboxylase)
- CYB561A3 (cytochrome b561 family member A3)
- CYP4F8 (cytochrome P450 family 4 subfamily F member 8)
- DNAH17 (dynein axonemal heavy chain 17)
- ELF5 (E74 like ETS transcription factor 5)
- ELMOD3 (ELMO domain containing 3)
- EME2 (essential meiotic structure-specific endonuclease subunit 2)
- ERN1 (endoplasmic reticulum to nucleus signaling 1)
- FBXL8 (F-box and leucine rich repeat protein 8)
- FCSK (fucose kinase)
- GGA1 (golgi associated, gamma adaptin ear containing, ARF binding protein 1)
- GPR157 (G protein-coupled receptor 157)
- GSDMA (gasdermin A)
- GTF2IP20 (general transcription factor IIi pseudogene 20)
- HCAR1 (hydroxycarboxylic acid receptor 1)
- HEMK1 (HemK methyltransferase 1, mitochondrial release factors N(5)-glutamine)
- KLC3 (kinesin light chain 3)
- LTB4R (leukotriene B4 receptor)
- LY6G5B (lymphocyte antigen 6 family member G5B)
- LYPD3 (LY6/PLAUR domain containing 3)
- MORN3 (MORN repeat containing 3)
- MTG2 (mitochondrial ribosome associated GTPase 2)
- NADSYN1 (NAD synthetase 1)
- NKPD1 (NTPase KAP family P-loop domain containing 1)
- OSBPL2 (oxysterol binding protein like 2)
- PLA2G4B (phospholipase A2 group IVB)
- PLA2G4D (phospholipase A2 group IVD)
- PLEKHM1P1 (pleckstrin homology and RUN domain containing M1 pseudogene 1)
- PNPLA1 (patatin like domain 1, omega-hydroxyceramide transacylase)
- POLM (DNA polymerase mu)
- PROM2 (prominin 2)
- PRRG4 (proline rich and Gla domain 4)
- PRSS27 (serine protease 27)
- PRSS53 (serine protease 53)
- PSD4 (pleckstrin and Sec7 domain containing 4)
- PTK6 (protein tyrosine kinase 6)
- RDH13 (retinol dehydrogenase 13)
- RHBDF2 (rhomboid 5 homolog 2)
- RNF222 (ring finger protein 222)
- RNF223 (ring finger protein 223)
- RPL23AP87 (ribosomal protein L23a pseudogene 87)
- SFI1 (SFI1 centrin binding protein)
- SGSH (N-sulfoglucosamine sulfohydrolase)
- SH2D3A (SH2 domain containing 3A)
- SH3BP2 (SH3 domain binding protein 2)
- SIRT7 (sirtuin 7)
- SLC12A9 (solute carrier family 12 member 9)
- SLC22A20P (solute carrier family 22 member 20, pseudogene)
- SLC25A45 (solute carrier family 25 member 45)
- SLC26A11 (solute carrier family 26 member 11)
- SLC52A1 (solute carrier family 52 member 1)
- SYTL1 (synaptotagmin like 1)
- TINCR (TINCR ubiquitin domain containing)
- TMEM134 (transmembrane protein 134)
- TMEM184A (transmembrane protein 184A)
- TMEM40 (transmembrane protein 40)
- TMEM79 (transmembrane protein 79)
- TMEM80 (transmembrane protein 80)
- TMPRSS13 (transmembrane serine protease 13)
- TRIM73 (tripartite motif containing 73)
- TSLIG3C (tRNA splicing ligase complex subunit 3C)
- TTC16 (tetratricopeptide repeat domain 16)
- UVSSA (UV stimulated scaffold protein A)
- VMAC (vimentin type intermediate filament associated coiled-coil protein)
- WDR55 (WD repeat domain 55)
- WDR97 (WD repeat domain 97)
- ZDHHC24 (zDHHC palmitoyltransferase 24)
- ZNF276 (zinc finger protein 276)
- ZNF335 (zinc finger protein 335)
- ZNF500 (zinc finger protein 500)
- ZNF707 (zinc finger protein 707)
